# STR Cholinergic GABA, allen brain

Organism: Homo sapiens
Source: Human Reference Atlas ASCT+B tables
Organ: allen brain
References: https://doi.org/10.64898/2025.12.15.694532

Gene markers (2):
PTH2R SLC5A7

Located in: striatum
